Kinase: BRAF (B-Raf proto-oncogene, serine/threonine kinase)
Species: Homo sapiens
Database: KEA3, HIPPIE library
Content: binding partners from HIPPIE

Interacting proteins (117):
- DNAJC15 (DnaJ heat shock protein family (Hsp40) member C15)
- HSD11B2 (hydroxysteroid 11-beta dehydrogenase 2)
- ZNF510 (zinc finger protein 510)
- PPP6C (protein phosphatase 6 catalytic subunit)
- TERT (telomerase reverse transcriptase)
- PIP5K1A (phosphatidylinositol-4-phosphate 5-kinase type 1 alpha)
- PPP1CA (protein phosphatase 1 catalytic subunit alpha)
- HSD17B3 (hydroxysteroid 17-beta dehydrogenase 3)
- MAP3K1 (mitogen-activated protein kinase kinase kinase 1)
- LIMK1 (LIM domain kinase 1)
- ALDOA (aldolase, fructose-bisphosphate A)
- PGAM1 (phosphoglycerate mutase 1)
- MAP2K7 (mitogen-activated protein kinase kinase 7)
- HSP90B1 (heat shock protein 90 beta family member 1)
- SSB (small RNA binding exonuclease protection factor La)
- KSR2 (kinase suppressor of ras 2)
- ARAF (A-Raf proto-oncogene, serine/threonine kinase)
- GNAS (GNAS complex locus)
- HSPA9 (heat shock protein family A (Hsp70) member 9)
- TRAF3 (TNF receptor associated factor 3)
- RAP1A (RAP1A, member of RAS oncogene family)
- FBP1 (fructose-bisphosphatase 1)
- CCT7 (chaperonin containing TCP1 subunit 7)
- EPRS1 (glutamyl-prolyl-tRNA synthetase 1)
- HSPB1 (heat shock protein family B (small) member 1)
- NME2 (NME/NM23 nucleoside diphosphate kinase 2)
- YWHAZ (tyrosine 3-monooxygenase/tryptophan 5-monooxygenase activation protein zeta)
- PLD2 (phospholipase D2)
- DNAJB11 (DnaJ heat shock protein family (Hsp40) member B11)
- UBLCP1 (ubiquitin like domain containing CTD phosphatase 1)
- PARP1 (poly(ADP-ribose) polymerase 1)
- MRAS (muscle RAS oncogene homolog)
- RAD50 (RAD50 double strand break repair protein)
- PDCD11 (programmed cell death 11)
- YWHAG (tyrosine 3-monooxygenase/tryptophan 5-monooxygenase activation protein gamma)
- TIMM50 (translocase of inner mitochondrial membrane 50)
- STK11 (serine/threonine kinase 11)
- PHB1 (prohibitin 1)
- CPNE3 (copine 3)
- CDC37 (cell division cycle 37, HSP90 cochaperone)
- HSPA4 (heat shock protein family A (Hsp70) member 4)
- RAF1 (Raf-1 proto-oncogene, serine/threonine kinase)
- RAB3GAP1 (RAB3 GTPase activating protein catalytic subunit 1)
- HSPA4L (heat shock protein family A (Hsp70) member 4 like)
- ZNF189 (zinc finger protein 189)
- AKT1 (AKT serine/threonine kinase 1)
- JUP (junction plakoglobin)
- VANGL1 (VANGL planar cell polarity protein 1)
- HSPA8 (heat shock protein family A (Hsp70) member 8)
- RASSF1 (Ras association domain family member 1)
- BRAF (B-Raf proto-oncogene, serine/threonine kinase)
- NRAS (NRAS proto-oncogene, GTPase)
- MAPK1 (mitogen-activated protein kinase 1)
- FNIP2 (folliculin interacting protein 2)
- YWHAB (tyrosine 3-monooxygenase/tryptophan 5-monooxygenase activation protein beta)
- FAS (Fas cell surface death receptor)
- RNF149 (ring finger protein 149)
- CTSV (cathepsin V)
- BAD (BCL2 associated agonist of cell death)
- DNAJC13 (DnaJ heat shock protein family (Hsp40) member C13)
- AP2B1 (adaptor related protein complex 2 subunit beta 1)
- MYOF (myoferlin)
- IGF1R (insulin like growth factor 1 receptor)
- ARMCX3 (armadillo repeat containing X-linked 3)
- PRDX2 (peroxiredoxin 2)
- HSP90AA1 (heat shock protein 90 alpha family class A member 1)
- RPS6KA2 (ribosomal protein S6 kinase A2)
- LATS2 (large tumor suppressor kinase 2)
- LIPG (lipase G, endothelial type)
- CYLD (CYLD lysine 63 deubiquitinase)
- GNAI2 (G protein subunit alpha i2)
- MAP2K1 (mitogen-activated protein kinase kinase 1)
- TRAF2 (TNF receptor associated factor 2)
- RPS6KB2 (ribosomal protein S6 kinase B2)
- CCDC88A (coiled-coil and HOOK domain protein 88A)
- KRAS (KRas proto-oncogene, GTPase)
- RAB1A (RAB1A, member RAS oncogene family)
- MAP2K3 (mitogen-activated protein kinase kinase 3)
- DNAJB6 (DnaJ heat shock protein family (Hsp40) member B6)
- SFN (stratifin)
- NEDD4L (NEDD4 like E3 ubiquitin protein ligase)
- PPP2CB (protein phosphatase 2 catalytic subunit beta)
- FKBPL (FKBP prolyl isomerase like)
- OIP5 (Opa interacting protein 5)
- HSPA5 (heat shock protein family A (Hsp70) member 5)
- BRAP (BRCA1 associated protein)
- RAP1GAP (RAP1 GTPase activating protein)
- VIM (vimentin)
- TERF1 (telomeric repeat binding factor 1)
- PAK2 (p21 (RAC1) activated kinase 2)
- DELE1 (DAP3 binding cell death enhancer 1)
- COPA (coat protein complex I subunit alpha)
- FNIP1 (folliculin interacting protein 1)
- MAPK3 (mitogen-activated protein kinase 3)
- PRKCA (protein kinase C alpha)
- KSR1 (kinase suppressor of ras 1)
- PHKB (phosphorylase kinase regulatory subunit beta)
- KCNC4 (potassium voltage-gated channel subfamily C member 4)
- HSP90AB1 (heat shock protein 90 alpha family class B member 1)
- IQGAP1 (IQ motif containing GTPase activating protein 1)
- SPRY2 (sprouty RTK signaling antagonist 2)
- RPTOR (regulatory associated protein of MTOR complex 1)
- MAP2K2 (mitogen-activated protein kinase kinase 2)
- DNAJA1 (DnaJ heat shock protein family (Hsp40) member A1)
- FBXW7 (F-box and WD repeat domain containing 7)
- RAP1B (RAP1B, member of RAS oncogene family)
- PRKCE (protein kinase C epsilon)
- MAP2K6 (mitogen-activated protein kinase kinase 6)
- YWHAH (tyrosine 3-monooxygenase/tryptophan 5-monooxygenase activation protein eta)
- DNAJC11 (DnaJ heat shock protein family (Hsp40) member C11)
- WDR6 (WD repeat domain 6)
- ATP5F1A (ATP synthase F1 subunit alpha)
- AURKA (aurora kinase A)
- PIP4K2C (phosphatidylinositol-5-phosphate 4-kinase type 2 gamma)
- FARSA (phenylalanyl-tRNA synthetase subunit alpha)
- YWHAQ (tyrosine 3-monooxygenase/tryptophan 5-monooxygenase activation protein theta)
- FKBP5 (FKBP prolyl isomerase 5)
